# glutathione transferase activity

Organism: Drosophila melanogaster
Source: Gene Ontology annotations
Aspect: molecular function
Evidence codes: EXP inferred from experiment; IBA biological aspect of ancestor; IDA direct assay; IEA electronic annotation; ISS sequence or structural similarity

Catalysis of the reaction: RX + glutathione = an S-substituted glutathione + a halide anion + H+.

Genes annotated directly (39):
- GstE2 (Glutathione S transferase E2): enables, IDA PMID:22082028; IEA; IBA
- GstE14 (Glutathione S transferase E14): enables, IDA PMID:22082028; IDA PMID:32241910; IEA; IBA
- GstE9 (Glutathione S transferase E9): enables, IDA PMID:22082028; IEA; IBA
- GstE1 (Glutathione S transferase E1): enables, IDA PMID:22082028; IEA; IBA
- GstD7 (Glutathione S transferase D7): enables, IDA PMID:12443531; IDA PMID:22082028; IEA; IBA
- GstE5 (Glutathione S transferase E5): enables, IDA PMID:22082028; IEA; IBA
- GstE12 (Glutathione S transferase E12): enables, IDA PMID:22082028; IEA; IBA
- GstD5 (Glutathione S transferase D5): enables, IDA PMID:22082028; IEA; IBA
- GstO2 (Glutathione S transferase O2): enables, IDA PMID:16712527; IDA PMID:22082028; IDA PMID:24533905; IEA; 1 more
- CG33177 (uncharacterized protein): enables, IEA; ISS
- GstT2 (Glutathione S transferase T2): enables, IDA PMID:22082028; IEA; IBA
- GstD11 (Glutathione S transferase D11): enables, IDA PMID:22082028; IEA; IBA
- GstD8 (Glutathione S transferase D8): enables, IDA PMID:22082028; IDA PMID:7726854; IEA; IBA
- GstE7 (Glutathione S transferase E7): enables, IDA PMID:22082028; IDA PMID:25329882; IDA PMID:28955816; IEA; 1 more
- se (sepia): enables, IDA PMID:16712527; IDA PMID:22082028; IEA; IBA
- GstE10 (Glutathione S transferase E10): enables, IDA PMID:22082028; IEA; IBA
- GstT3 (Glutathione S transferase T3): enables, IDA PMID:22082028; IEA; IBA
- GstE8 (Glutathione S transferase E8): enables, IEA; ISS; IBA
- GstD6 (Glutathione S transferase D6): enables, IDA PMID:22082028; IEA; IBA
- GstD1 (Glutathione S transferase D1): enables, IDA PMID:12443531; EXP PMID:20417639; IDA PMID:22082028; IDA PMID:3085676; 3 more
- GstT1 (Glutathione S transferase T1): enables, IDA PMID:22082028; IEA; IBA
- GstE4 (Glutathione S transferase E4): enables, IDA PMID:22082028; IEA; IBA
- GstS1 (Glutathione S transferase S1): enables, IDA PMID:11358508; EXP PMID:12547198; IDA PMID:22082028; IEA; 1 more
- gfzf (GST-containing FLYWCH zinc-finger protein): enables, IDA PMID:29158293; IEA; IBA; ISS PMID:15527965
- GstZ1 (Glutathione S transferase Z1): enables, IDA PMID:22082028; IEA; IBA
- GstE11 (Glutathione S transferase E11): enables, IDA PMID:22082028; IEA; IBA
- GstE6 (Glutathione S transferase E6): enables, IDA PMID:22082028; IDA PMID:28955816; IEA; IBA
- GstD9 (Glutathione S transferase D9): enables, IDA PMID:12443531; IDA PMID:22082028; IEA; IBA
- GstD2 (Glutathione S transferase D2): enables, IDA PMID:12443531; IDA PMID:22082028; IDA PMID:7961718; IEA; 1 more
- GstZ2 (Glutathione S transferase Z2): enables, IDA PMID:22082028; IEA; IBA
- GstO1 (Glutathione S transferase O1): enables, IDA PMID:16712527; IDA PMID:22082028; IEA; IBA
- GstT4 (Glutathione S transferase T4): enables, IEA
- GstD10 (Glutathione S transferase D10): enables, IDA PMID:12443531; IDA PMID:22082028; IEA; IBA
- GstE3 (Glutathione S transferase E3): enables, IDA PMID:22082028; IEA; IBA
- Mgstl (Microsomal glutathione S-transferase-like): enables, IEA; ISS PMID:9927464
- GstD4 (Glutathione S transferase D4): enables, IDA PMID:22082028; IEA; IBA
- GstO3 (Glutathione S transferase O3): enables, IDA PMID:16712527; IDA PMID:22082028; IEA; IBA
- CG33178 (uncharacterized protein): enables, IEA; ISS
- GstE13 (Glutathione S transferase E13): enables, IDA PMID:22082028; IEA; IBA

Shown not to apply (2):
- GstD3 (Glutathione S transferase D3): enables, IDA PMID:22082028
- GstT4 : enables, IDA PMID:22082028

Identifier: GO:0004364
Synonyms: glutathione conjugation reaction
Parent terms: is a transferase activity, transferring alkyl or aryl (other than methyl) groups
